chr14 62837721 62865651
Mus musculus, miEAA, miRBase Cluster precursor

microRNAs (2):
- mmu-mir-6541
- mmu-mir-8098
